PMC10878151__F1
Homo sapiens, Harmonizome dataset PFOCR Pathway Figure Associations 2024

Structure of the SMAD family and overview of TGFB/SMAD and BMP/SMAD signaling pathway (Pathway Figure Optical Character Recognition, )

Study: PMC10878151
Link: https://pfocr.wikipathways.org/figures/PMC10878151__F1.html
Set type: pathway
Association: protein-pathway associations extracted from figures in published literature
Measurement: association by literature curation

Genes (9):
HP NES SMAD1 SMAD2 SMAD3 SMAD4 SMAD5 SMAD6 SMAD7
